Organism: Homo sapiens
Source: miEAA, miRTarBase mature

microRNAs (69):
hsa-let-7a-5p, hsa-let-7b-5p, hsa-let-7c-5p, hsa-let-7d-5p, hsa-let-7e-5p, hsa-let-7f-5p, hsa-let-7g-5p, hsa-let-7i-5p, hsa-miR-106b-5p, hsa-miR-1227-3p, hsa-miR-1247-3p, hsa-miR-1286, hsa-miR-143-3p, hsa-miR-155-5p, hsa-miR-218-5p, hsa-miR-3160-3p, hsa-miR-3613-3p, hsa-miR-371a-5p, hsa-miR-371b-5p, hsa-miR-372-5p, hsa-miR-373-5p, hsa-miR-377-5p, hsa-miR-3927-3p, hsa-miR-4252, hsa-miR-4269,
hsa-miR-4282, hsa-miR-4451, hsa-miR-4458, hsa-miR-4487, hsa-miR-4500, hsa-miR-455-3p, hsa-miR-4635, hsa-miR-4668-5p, hsa-miR-4709-3p, hsa-miR-4715-3p, hsa-miR-4722-5p, hsa-miR-4770, hsa-miR-4777-5p, hsa-miR-518d-5p, hsa-miR-518e-5p, hsa-miR-518f-5p, hsa-miR-5197-5p, hsa-miR-519a-5p, hsa-miR-519b-5p, hsa-miR-519c-5p, hsa-miR-520c-5p, hsa-miR-520g-5p, hsa-miR-522-5p, hsa-miR-523-5p, hsa-miR-526a-5p,
hsa-miR-548u, hsa-miR-549a-3p, hsa-miR-558, hsa-miR-5582-5p, hsa-miR-5589-3p, hsa-miR-6086, hsa-miR-6088, hsa-miR-616-5p, hsa-miR-6499-3p, hsa-miR-6510-3p, hsa-miR-6516-5p, hsa-miR-6715b-5p, hsa-miR-6799-5p, hsa-miR-6831-5p, hsa-miR-6872-3p, hsa-miR-7161-5p, hsa-miR-8087, hsa-miR-873-5p, hsa-miR-98-5p

microRNA set: ADH5
